Organism: Danio rerio
Source: FishEnrichr library GO Biological Process 2018
Set type: genes annotated to a Gene Ontology biological process

Genes (14):
- arpc1b (actin related protein 2/3 complex, subunit 1B)
- brd2a (bromodomain containing 2a)
- brd2b (bromodomain containing 2b)
- brd3a (bromodomain containing 3a)
- brd4 (bromodomain containing 4)
- brf1b (BRF1 general transcription factor IIIB subunit b)
- cfap251 (cilia and flagella associated protein 251)
- mastl (microtubule associated serine/threonine kinase-like)
- mpl (MPL proto-oncogene, thrombopoietin receptor)
- rasa3 (RAS p21 protein activator 3)
- rgs18 (regulator of G protein signaling 18)
- thpo (thrombopoietin)
- wasla (WASP like actin nucleation promoting factor a)
- wnt5b (wingless-type MMTV integration site family, member 5b)

Gene list: thrombocyte differentiation (GO:0002574)
